# PMC4496176-oncotarget-06-8687-s003.xls-breast Down-Regulated-03060 Protein Export 25

Organism: Homo sapiens
Source: Enrichr library Rummagene signatures
Set type: gene sets mined from supplementary tables of open-access papers
Resource: https://rummagene.com/

Labelled down (16):
ARID5B, ATF6, CEBPB, EGR2, FOXF2, HLF, HSF2, NFE2, PAX3, PBX1, POU5F1, POU5F1B, PPARG, REPIN1, STAT1, ZBTB16

Study: PMC4496176
